# GOBP_AUTOCRINE_SIGNALING

Organism: Mus musculus
Source: MSigDB 2026.2.Mm, GO biological process

autocrine signaling

Members (11):
- Il6ra (interleukin 6 receptor, alpha)
- Fzd1 (frizzled class receptor 1)
- S100a8 (S100 calcium binding protein A8 (calgranulin A))
- Il6st (interleukin 6 signal transducer)
- Hilpda (hypoxia inducible lipid droplet associated)
- Gm5849 (predicted gene 5849)
- Cx3cl1 (C-X3-C motif chemokine ligand 1)
- Cd68 (CD68 antigen)
- Il6 (interleukin 6)
- S100a9 (S100 calcium binding protein A9 (calgranulin B))
- Cx3cr1 (C-X3-C motif chemokine receptor 1)

Exact source: GO:0035425
